eggshell
Caenorhabditis elegans, WormEnrichr library Anatomy AutoRIF

Set type: genes linked to the term through PubMed papers that mention both

Genes (48):
cut-1, phy-3, cyp-31A3, cpl-1, sqv-3, phy-2, F14D2.8, chts-1, cut-2, par-6, egg-1, lbp-8, sqv-7, rme-2, sqv-6, cyp-31A2, egg-2, perm-4, dpy-18, perm-2, egg-5, vha-19, spe-11, syx-4, cbd-1,
pdi-3, emb-8, gna-1, gld-1, piga-1, par-3, dgtr-1, asp-18, chs-2, let-607, cpg-1, sqv-2, chs-1, cht-5, mbk-2, cpg-2, egg-4, sep-1, egg-3, perm-1, let-99, lgx-1, sqv-1
